Organism: Caenorhabditis elegans
Source: WormEnrichr library GO Biological Process GeneRIF Predicted zscore
Set type: genes predicted for the term from their co-expression with genes already linked to it

Genes (200):
abts-3, acn-1, act-4, acy-1, acy-3, aex-3, arl-3, asd-2, ast-1, atgp-1, B0198.3, B0365.9, B0393.5, bam-2, bbs-2, bbs-8, blmp-1, C01B10.11, C05C8.7, C05D12.1, C11E4.6, C14A4.12, C26B9.3, C29H12.6, C34C12.6,
C34F6.10, cdh-9, che-2, cka-2, clc-6, clc-8, clip-1, cor-1, cpna-5, cutl-24, cutl-26, D2092.4, daf-19, dbd-18, deb-1, dep-1, dhs-5, dma-1, dnbp-1, dyc-1, dyf-1, dyf-4, dyn-1, eff-1, egl-19,
egl-30, egl-44, eps-8, exc-5, exc-7, F13D11.4, F13E9.11, F14B8.5, F20G2.3, F23H12.5, F26E4.3, F28E10.1, F32B5.7, F42C5.9, F43B10.1, F44E2.4, F54E4.3, F56D2.3, fdgt-1, fmil-1, frm-3, gfrl-1, gly-6, gsa-1, H10E21.5,
H11E01.3, hhat-1, hif-1, hlb-1, hlh-30, hum-4, hum-6, inx-1, inx-12, inx-13, inx-5, jac-1, jph-1, K02E10.4, K02G10.5, K08B12.1, K09F5.6, K10D3.4, kin-1, kin-2, kin-29, kvs-5, lad-2, ldb-1, lec-3,
let-4, lev-10, lgc-20, lgc-39, lim-8, lim-9, lipl-6, lntl-1, lpr-4, lpr-5, lpr-6, lron-3, M03F4.6, mig-39, myrf-1, nep-2, nep-21, nhr-1, nhr-3, noah-1, nrx-1, oac-46, pan-1, pat-12, pat-4,
pde-4, peb-1, pitp-1, plc-1, plx-2, prmn-1, ptp-1, ptp-3, ptr-15, ptr-4, R03H10.2, rhgf-1, rig-3, rrc-1, samt-1, sem-4, sgca-1, sgn-1, shn-1, slo-1, soc-2, sorb-1, stn-2, subs-4, swip-10,
syd-1, syg-1, sym-1, T13H5.1, T19B10.5, T27A10.6, T28D6.4, tag-343, tax-6, tbc-7, tmc-2, tmem-184, tmem-24, tpa-1, tsp-14, twf-2, unc-1, unc-10, unc-115, unc-14, unc-18, unc-2, unc-24, unc-3, unc-36,
unc-43, unc-52, unc-53, unc-83, unc-86, unc-9, W03G11.4, W05B5.1, W05F2.4, wdr-62, wrt-2, Y54G2A.76, Y64G10A.7, Y65B4BL.1, Y73E7A.8, Y9C2UA.1, zag-1, ZC247.2, ZC374.2, ZC449.2, zchc-1A, zfh-2, ZK265.7, ZK287.1, zyx-1

Gene list: extracellular matrix organization (GO:0030198)
